Organism: Rattus norvegicus
Source: Rat Genome Database disease ontology annotations
Evidence codes: ISO sequence orthology

Genes annotated directly (2):
- A4galt (alpha 1,4-galactosyltransferase): ISO from ClinVar PMID:28492532
- Col1a1 (collagen type I alpha 1 chain): ISO from CTD; ISO from OMIM; ISO from ClinVar PMID:10739762; 2 more

Further genes annotated to more specific terms (2):
Fam111a, Tbce

Disease: Caffey disease
A bone inflammation disease that causes bone changes, soft tissue swelling and irritability in infants. The disease has been associated with COL1A1 gene. It has symptom soft-tissue swelling, has symptom bone lesions, and has symptom irritability.
Identifier: DOID:4257
Synonyms: Caffey De Toni Silvermann Syndrome; congenital cortical hyperostoses; cortical congenital hyperostosis; Familial Caffey's Disease; Familial Caffey Disease; Familial Caffeys Disease
Parent terms: is a hyperostosis; is a osteochondrodysplasia; is a bone inflammation disease; is a Infant, Newborn, Diseases
Child terms with annotated genes: Kenny-Caffey syndrome (2)
